Organism: Danio rerio
Source: Alliance of Genome Resources disease annotations
Evidence codes: IEA electronic annotation

Associated genes (1):
- polh (polymerase (DNA directed), eta): implicated via orthology, IEA based on POLH (Hsa), Polh (Mmu)

Disease: xeroderma pigmentosum variant type
A xeroderma pigmentosum characterized by normal DNA excision repair, but defective postreplication repair that has material basis in mutations in the POLH gene on chromosome 6p21.1.
Identifier: DOID:0110847
Synonyms: Photosensitivity with defective DNA synthesis; Xeroderma pigmentosum with normal DNA repair rates; XPV
Parent terms: is a xeroderma pigmentosum
